Transcription factor: ZNF518A (zinc finger protein 518A)
Species: Homo sapiens
Database: ChEA3, ARCHS4 co-expression library
Content: the 300 genes whose expression follows the factor's most closely across public RNA-seq samples

Co-expressed genes (300):
SCAMP1, PRIM2, TEX15, CASP8AP2, RIF1, NBPF5P, TPTE, OR2C3, PARGP1, USP34, TAOK1, FAM91A1, RNF17, PDZK1P1, OR5BK1P, BRCA2, BIRC6, TBL1XR1, UBXN8, DCAF4L1, CFL1, DCAF4L2, NBPF1, EPB41L5, HELLS,
TPTEP1, BMS1P2, GPR79P, BMS1P7, SMC3, ATP6V0C, CCDC180, CDC42BPA, PHIP, TPR, DMRT1, NBPF6, MIB1, MGA, PCM1, PDXDC1, CCDC14, BPTF, DAZL, STK31, CLOCK, SDF4, TIA1, GPBP1, DRAP1,
RGPD6, KIZ, SHPRH, BMS1P1, RANBP17, TLK1, SUGT1, BRWD1, SMG1, RAB5C, YTHDF3, MORF4L1, BLTP1, HLTF, QSER1, RPAP2, ZNF512, ARFGEF1, N4BP2, VPS13A, TP53TG3, ARID2, ETNK1, DUXAP8, XPO1,
USP9YP11, PAXBP1, N4BP2L2, ANKRD20A5P, CAPZB, WRN, ZBTB37, PARG, PDS5B, SLC25A24P1, TASOR, MIPOL1, GNB2, PAPOLA, GAN, ZBTB44, UBN2, ZNF322, MYO9A, ZBTB45P1, CSPG4P11, SYNE2, PUS7L, CSNK1G1, SBNO1,
PIK3C2A, MAP7D1, ANO5, CERS6, BMS1P3, BEND4, OAZ1, TUBA3D, DUXAP9, ADNP, OBI1, CACUL1, RBM12B, ATXN3L, G2E3, CREB1, CIBAR1, CSNK1A1, TSPYL5, SYNJ2BP, MMS22L, INTU, CBR4, LCOR, RBM26,
MLLT10, ARHGDIA, PTEN, CLPTM1, GOLGA4, PFN1, KDM5A, TLE5, PPIP5K2, EMD, ARHGAP5, SMG1P1, RPL23AP87, DICER1, DZIP3, ICE2, POGZ, MAP2K2, PPP6R3, EMP3, ANKRD18CP, GPATCH2L, SZRD1, TSPO, SMURF2P1,
RAB11B, DNAJC10, HNRNPU, THOC1, CAPNS1, FAM117B, TAGLN2, BMS1, DEFB109B, SPTLC1P1, GRINA, CHD9, RNH1, WNK3, WBP2, ANKRD36, DEFB109D, ALMS1, PIWIL4, SH3GL1, CD151, TULP4, CLTB, TMEM247, AKAP9,
WDFY3, NAPA, NKTR, RANBP2, CCDC150P1, CEP192, RBM46, CBX5, ZNF644, ZNF732, TIGD1, REV3L, PTAR1, VPS13C, ZFP90, RHOC, UBA6, ZNF280D, CCDC138, TSPY7P, EIF5A, LCLAT1, DCP2, TP53BP1, TKTL1,
PTPRG, BCLAF1, TUT4, SFT2D2, CXADR, TRIP11, BMS1P4, SMARCAD1, GUK1, TMED9, ZNF678, OR52E4, TTC21B, ZDHHC21, ALG10B, KMT2C, UBR5, EIF4E, ORC3, MORC1, ZNF117, VMA21, TPTE2P2, CATSPERZ, SRSF6,
MYSM1, PCBP2, SPG11, TCERG1, WDR1, MRPL42, ZNF638, SMC6, RBM42, ARID1B, NF1, ATAD5, ASPM, TRAPPC8, TET1, COPE, VPS13B, ZYX, ZNF780B, MDN1, GOLGA8M, RALGAPA1, PTBP2, NR1H2, PARP4P3,
DMTF1, OR51B5, ZNF770, HECTD1, NUCB1, BRWD3, STRIP1, TNRC6B, FSIP2, NIPBL, RAB35, CEP95, DCUN1D4, ATP11C, AGAP4, AEBP2, MATR3, ARF1, THOC2, MTF2, BMS1P22, R3HDM2, PDXDC2P, ARPC1B, PALS2,
SH3BGRL3, GIPC1, DAPK3, NR6A1, NFATC3, FRK, U2SURP, BAZ2B, FLOT1, GLUD1P6, DOP1A, ENAH, SCYL1, NAE1, CCNT2, ZNF207, SRP9, CENPB, SINHCAF, ELOVL1, DPP7, TAF1, ZMYM4, JTB, CEP295
